GO term: muscle alpha-actinin binding
Species: Sus scrofa
Database: Gene Ontology annotations
Description: Binding to muscle isoforms of actinin. Muscle alpha-actinin isoforms are found in skeletal and cardiac muscle and are localized to the Z-disc.
Identifier: GO:0051371
Parent terms: is a alpha-actinin binding
Aspect: molecular function
Evidence codes: IBA biological aspect of ancestor; IEA electronic annotation

Genes annotated directly (4):
- MYPN (myopalladin): enables, IEA
- NRAP (nebulin related anchoring protein): enables, IEA
- PKD2L1 (polycystin 2 like 1, transient receptor potential cation channel): enables, IBA; IEA
- SYNPO2 (synaptopodin 2): enables, IEA

Genes annotated directly: enables, IBA (6):
PDLIM4 PDLIM1 PDLIM2 PDLIM3 PDLIM7 PDLIM5
